Organism: Homo sapiens
Source: CellMarker 2.0
Tissue: Brain
Condition: normal

Marker genes (1):
- CD9 (CD9 molecule): experiment (PMID 35142046)

Cell type: Disease-associated microglial cell, Brain
Papers: The P522R protective variant of PLCG2 promotes the expression of antigen presentation genes by human microglia in an Alzheimer's disease mouse model. Alzheimer's & dementia : the journal of the Alzheimer's Association 2022 (PMID 35142046)
